# SCAMP3

Organism: Homo sapiens
Source: miEAA, NPInter mature

microRNAs (27):
- hsa-miR-103a-2-5p
- hsa-miR-149-3p
- hsa-miR-15b-5p
- hsa-miR-16-1-3p
- hsa-miR-193b-3p
- hsa-miR-195-3p
- hsa-miR-196b-3p
- hsa-miR-217-5p
- hsa-miR-224-5p
- hsa-miR-25-3p
- hsa-miR-342-3p
- hsa-miR-371a-3p
- hsa-miR-372-3p
- hsa-miR-373-3p
- hsa-miR-377-3p
- hsa-miR-424-5p
- hsa-miR-4458
- hsa-miR-4500
- hsa-miR-497-3p
- hsa-miR-503-3p
- hsa-miR-520a-5p
- hsa-miR-520c-3p
- hsa-miR-520d-5p
- hsa-miR-520e-3p
- hsa-miR-582-3p
- hsa-miR-92a-1-5p
- hsa-miR-92b-3p
